Dobsonia minor: curated Gene Ontology annotations
Source: UniProt-GOA
Evidence codes: ISS sequence or structural similarity

mitochondrial electron transport, NADH to ubiquinone (biological process, GO:0006120)
- MT-ND2 (NADH-ubiquinone oxidoreductase chain 2): involved in, ISS

mitochondrial respiratory chain complex I assembly (biological process, GO:0032981)
- MT-ND2: involved in, ISS

NADH dehydrogenase (ubiquinone) activity (molecular function, GO:0008137)
- MT-ND2: enables, ISS

mitochondrial inner membrane (cellular component, GO:0005743)
- MT-ND2: located in, ISS
- MT-CYB (Cytochrome b): located in, ISS
